Organism: Homo sapiens
Source: Harmonizome dataset TISSUES Text-mining Tissue Protein Expression Evidence Scores
Set type: tissue
Association: protein-tissue associations from automated text-mining of biomedical literature
Measurement: association by text-mining

Genes (267):
NANOG BMP4 GATA6 PRDM14 OTX2 POU5F1 CDX2 FGF4 BMP8B KLF4 SOX2 SOX17 GATA4 EOMES FGF5 FOXH1 ELF5 SOX3 POU5F1B FGF8 SLAIN1 FUT4 SMAD2 LEFTY2 ESRRB
PRDM1 TFCP2L1 FOXA2 NODAL EED WNT3A FGF1 OTX1 PRTG LEFTY1 TGFB1 DTX4 MNX1 MAGEB16 DPPA3 DNMT3B NOG CDH1 PCSK6 KLF2 CHRD L1TD1 CDX4 SOX1 SHH
LAMC1 STAT3 TCF7L1 WNT3 MYOD1 ARFRP1 TBX6 SALL4 POFUT2 PRICKLE1 FNIP2 SIN3A IFITM3 HESX1 COPS3 FST VPS52 LAMA1 DNMT3A PCSK5 ECSIT KIF16B LHX1 INHBA CITED2
FURIN DNMT3L SMAD4 FGF3 FGF2 SETD1B FN1 ADD3 HS3ST5 FNIP1 KDM7A TBX3 FAM3B NUP133 GDF3 CDH2 SMAD5 DIDO1 PLET1 GBX2 FOXRED1 SFMBT2 IGF2R FGFR2 DAB2
GINS4 ACVR1B PITX2 HOXA1 TET1 CBX1 ASTL FOXD3 ETS2 CNOT1 BPTF STAG3 CTBP1 TRO DAG1 KMT2B DKK1 RASGRF1 CUBN PROM1 KDM1B GDF11 CBX5 PIGB CTBP2
POU3F1 LIFR WLS MESD ZSCAN4 TRIM33 MEOX2 WNT1 CRB2 RLIM TGIF1 B3GAT1 ASCL2 DLK1 EZH2 H2BC18 H2BC26 H2BC9 H2BC5 CUL4B ACTC1 H2BC1 METRN H2BC4 H2BC7
RYBP BMPR1A GMNN TGIF2 KDM5B SOX15 SNAI2 ACVR1 TET2 HOXB1 BYSL NES CER1 CHURC1 EGOT HOXD8 RBPJL HOXB7 CHD3 CDC45 ABR H3-7 H3-3A H3-3B FGFR1
RANGAP1 QRSL1 PDGFRA NR5A2 ROCK2 KLF5 GJB5 E2F6 POMT2 DNMT1 LAMB1 CCR4 BHLHA15 FERMT2 TENM1 NANOS3 WNT9A TCF4 DTX1 CRIPTO TRIM28 FMN1 TBX5 CYP26A1 HOXB6
MYF5 PGK1 PAX3 GLB1 AMOT BMP2 POMT1 SETDB1 INHBB CBX3 ZIC3 ZEB2 PAK4 PCGF2 UTF1 TRIM47 PORCN FZD5 TFAP2C CUL4A TLN1 FZD8 TBX20 SBDS ALPG
ALPL ALPP TBX4 EPHB3 FZD10 INA WWTR1 AKAP17A DES TJP3 CITED1 ICAM5 SHC4 GFAP PINK1 HMX2 CDT1 CYTH1 DOCK1 CNBP HDAC9 CXCR4 FGF17 SMAD9 NID1
PRMT5 POU3F2 FZD7 BIK HAND1 DDX4 SFRP5 KRT8 DVL2 GSK3B PIK3C3 VANGL2 NOTCH1 SOX10 KLHL2 GRIP1 MIR203A

Set: epiblast
The upper layer of the bilaminar embryonic disc present during the second week of a blastula that gives rise to the ectoderm after gastrulation. (BRENDA Tissue and Enzyme Source Ontology, BTO_0004593)
